Organism: Caenorhabditis elegans
Source: WormEnrichr library Coexpression Predicted GO Biological Process 2018
Set type: genes predicted for the term from their co-expression with genes already linked to it

Genes (192):
aat-3 abts-1 abts-3 acr-12 acr-14 acr-2 acr-9 acy-2 aex-3 amt-3 bbs-8 bug-1 cab-1 cam-1 capa-1 cdkl-1 ceh-24 ceh-6 cha-1 che-11 che-12 che-2 che-3 cho-1 ckr-2
cle-1 cls-3 cmk-1 coh-1 cpna-5 cup-4 cwp-5 daf-10 daf-19 daf-3 daf-37 daf-7 dgk-1 dhhc-11 dop-2 dop-5 dyf-1 dyf-2 eat-4 egl-2 egl-21 F09G8.5 F10E7.9 F19G12.2 F54C9.7
flp-1 flp-9 gar-2 gbb-2 gcy-11 gcy-15 gcy-18 gcy-19 gcy-23 gcy-29 gcy-32 gcy-36 gcy-37 gcy-8 gcy-9 glc-3 glr-1 glr-3 glr-5 gsa-1 ida-1 ift-139 ifta-1 inpp-1 ins-3
irk-1 irk-3 jac-1 jnk-1 K11H12.9 kvs-1 lad-2 lgc-12 lgc-24 lgc-26 lgc-36 lgc-38 lgc-39 lgc-4 lgc-56 lgc-57 lgc-58 lim-4 lite-1 M03C11.1 mab-20 madd-4 mapk-15 mcp-1 mec-1
mec-10 mec-12 mec-17 mec-18 mec-3 mec-4 mec-7 mec-9 mgl-3 mod-1 mps-1 myrf-2 nca-2 ncx-4 nhr-258 nmr-1 nphp-2 npr-16 npr-18 npr-26 npr-27 npr-28 npr-3 npr-4 olrn-1
osm-1 osm-3 osm-5 pde-1 pde-4 pdfr-1 plx-2 ptp-3 qui-1 rbf-1 rga-6 rgs-3 ric-19 rimb-1 sbt-1 scd-2 ser-2 ser-3 ser-7 slo-2 snet-1 snn-1 snt-4 sol-1 sra-12
sra-7 srbc-66 srd-28 srh-130 srh-154 srh-268 stg-2 sulp-1 syd-1 tag-180 tbc-16 tbc-18 tbc-8 tig-2 trk-1 twk-17 twk-3 twk-43 tyra-2 tyra-3 ubc-17 unc-10 unc-104 unc-119 unc-122
unc-14 unc-18 unc-2 unc-25 unc-30 unc-38 unc-41 unc-73 unc-77 unc-79 unc-8 unc-80 unc-86 Y57G11C.22 zfp-1 zig-4 ZK470.1

Gene list: detection of temperature stimulus (GO:0016048)
